GO term: node of Ranvier
Species: Sus scrofa
Database: Gene Ontology annotations
Description: An axon part that is a gap in the myelin where voltage-gated sodium channels cluster and saltatory conduction is executed.
Identifier: GO:0033268
Parent terms: is a cellular anatomical structure; part of main axon
Aspect: cellular component
Evidence codes: IEA electronic annotation

Genes annotated directly (4):
- HAPLN2 (hyaluronan and proteoglycan link protein 2): located in, IEA
- KCNQ3 (potassium voltage-gated channel subfamily Q member 3): located in, IEA
- CNTN2 (contactin 2): located in, IEA
- SPTBN4 (spectrin beta, non-erythrocytic 4): is active in, IEA
